Disease: Stormorken syndrome
Species: Mus musculus
Database: Rat Genome Database disease ontology annotations
Description: A blood platelet disease characterized by thrombocytopathy, thrombocytopenia, mild anemia, asplenia, tubular aggregate myopathy, miosis, headache, and ichthyosis. It has material basis in heterozygous mutation in the STM1 gene on chromosome 11p15. It has an autosomal dominant inheritance pattern.
Identifier: DOID:0060354
Synonyms: thrombocytopathy, asplenia, and miosis
Parent terms: is a autosomal dominant disease; is a ichthyosis; is a blood platelet disease; is a syndrome; is a dyslexia; is a migraine; is a Miosis
Evidence codes: IAGP association of genotype and phenotype; ISO sequence orthology

Genes annotated directly (2):
- Orai1 (ORAI calcium release-activated calcium modulator 1): IAGP from MouseDO
- Stim1 (stromal interaction molecule 1): IAGP from MouseDO; ISO from OMIM; ISO from ClinVar PMID:17576681
